secretin receptor activity
Homo sapiens, Gene Ontology annotations

Combining with secretin to initiate a change in cell activity.

Identifier: GO:0015055
Parent terms: is a G protein-coupled receptor activity
Aspect: molecular function
Evidence codes: IBA biological aspect of ancestor; IDA direct assay; IEA electronic annotation

Genes annotated directly (1):
- SCTR (secretin receptor): enables, IDA PMID:32811827; IDA PMID:33008599; IDA PMID:7612008; IBA; 1 more
